# acrofacial dysostosis Cincinnati type

Organism: Danio rerio
Source: Alliance of Genome Resources disease annotations
Evidence codes: IEA electronic annotation; TAS traceable author statement

An acrofacial dysostosis characterized by a spectrum of mandibulofacial dysostosis phenotypes, such as cleft palate, micrognathia, malar flattening, microcephaly and, in some cases, extrafacial skeletal defects. It is that has material basis in heterozygous mutation in the POLR1A gene on chromosome 2p11.

Associated genes (1):
- polr1a (RNA polymerase I subunit A): implicated via orthology, IEA based on POLR1A (Hsa) | implicated, TAS (hi3639Tg) PMID:29750247

Identifier: DOID:0060353
Synonyms: AFDCIN; Cincinnati type of acrofacial dysostosis
Parent terms: is a autosomal dominant disease; is a acrofacial dysostosis; is a Mandibulofacial Dysostosis
